Abnormality of radial ray
Homo sapiens, DisGeNET, curated associations

UMLS: C4228778
Class: Finding

Associated genes (33):
- BRCA2 (BRCA2 DNA repair associated): score 0.30; GENOMICS_ENGLAND; 1 papers
- ERCC4 (ERCC excision repair 4, endonuclease catalytic subunit): score 0.30; GENOMICS_ENGLAND; 1 papers
- FANCA (FA complementation group A): score 0.30; GENOMICS_ENGLAND; 1 papers
- FANCC (FA complementation group C): score 0.30; GENOMICS_ENGLAND; 1 papers
- FANCD2 (FA complementation group D2): score 0.30; GENOMICS_ENGLAND; 1 papers
- FANCE (FA complementation group E): score 0.30; GENOMICS_ENGLAND; 1 papers
- FANCB (FA complementation group B): score 0.30; GENOMICS_ENGLAND; 1 papers
- FANCF (FA complementation group F): score 0.30; GENOMICS_ENGLAND; 1 papers
- FANCG (FA complementation group G): score 0.30; GENOMICS_ENGLAND; 1 papers
- GATA1 (GATA binding protein 1): score 0.30; GENOMICS_ENGLAND; 0 papers
- RAD51C (RAD51 paralog C): score 0.30; GENOMICS_ENGLAND; 1 papers
- RPL5 (ribosomal protein L5): score 0.30; GENOMICS_ENGLAND; 1 papers
- RPL11 (ribosomal protein L11): score 0.30; GENOMICS_ENGLAND; 1 papers
- RPL26 (ribosomal protein L26): score 0.30; GENOMICS_ENGLAND; 0 papers
- RPL35A (ribosomal protein L35a): score 0.30; GENOMICS_ENGLAND; 1 papers
- RPS7 (ribosomal protein S7): score 0.30; GENOMICS_ENGLAND; 1 papers
- RPS10 (ribosomal protein S10): score 0.30; GENOMICS_ENGLAND; 1 papers
- RPS17 (ribosomal protein S17): score 0.30; GENOMICS_ENGLAND; 1 papers
- RPS19 (ribosomal protein S19): score 0.30; GENOMICS_ENGLAND; 1 papers
- RPS24 (ribosomal protein S24): score 0.30; GENOMICS_ENGLAND; 1 papers
- RPS26 (ribosomal protein S26): score 0.30; GENOMICS_ENGLAND; 1 papers
- RPS28 (ribosomal protein S28): score 0.30; GENOMICS_ENGLAND; 0 papers
- RPS29 (ribosomal protein S29): score 0.30; GENOMICS_ENGLAND; 0 papers
- SALL1 (spalt like transcription factor 1): score 0.30; GENOMICS_ENGLAND; 0 papers
- TBX5 (T-box transcription factor 5): score 0.30; GENOMICS_ENGLAND; 1 papers
- TBX3 (T-box transcription factor 3): score 0.30; GENOMICS_ENGLAND; 0 papers
- FANCL (FA complementation group L): score 0.30; GENOMICS_ENGLAND; 1 papers
- FANCI (FA complementation group I): score 0.30; GENOMICS_ENGLAND; 1 papers
- SALL4 (spalt like transcription factor 4): score 0.30; GENOMICS_ENGLAND; 0 papers
- FANCM (FA complementation group M): score 0.30; GENOMICS_ENGLAND; 1 papers
- PALB2 (partner and localizer of BRCA2): score 0.30; GENOMICS_ENGLAND; 1 papers
- BRIP1 (BRCA1 interacting DNA helicase 1): score 0.30; GENOMICS_ENGLAND; 1 papers
- SLX4 (SLX4 structure-specific endonuclease subunit): score 0.30; GENOMICS_ENGLAND; 1 papers
